Disease: blepharophimosis-ptosis-epicanthus inversus syndrome type 2
Species: Homo sapiens
Database: GenCC gene-disease validity submissions
Identifier: MONDO:0035525

Genes (1):
- FOXL2 (forkhead box L2): supportive (autosomal dominant, Orphanet) PMID:30029625 PMID:31823134
